GO term: exon-exon junction complex assembly
Species: Drosophila melanogaster
Database: Gene Ontology annotations
Description: The aggregation, arrangement and bonding together of a set of components to form an exon-exon junction complex.
Identifier: GO:1903040
Synonyms: EJC assembly; EJC formation; exon-exon junction complex formation
Parent terms: is a protein-containing complex assembly
Aspect: biological process
Evidence codes: IMP mutant phenotype

Genes annotated directly (1):
- CG7483 (uncharacterized protein): involved in, IMP PMID:17606899
